microRNA set: MT1E
Species: Homo sapiens
Database: miEAA, miRTarBase mature

microRNAs (21):
- hsa-miR-103a-3p
- hsa-miR-107
- hsa-miR-138-2-3p
- hsa-miR-143-5p
- hsa-miR-24-3p
- hsa-miR-3613-5p
- hsa-miR-3665
- hsa-miR-3944-5p
- hsa-miR-4273
- hsa-miR-4284
- hsa-miR-4302
- hsa-miR-4482-3p
- hsa-miR-4668-3p
- hsa-miR-4677-5p
- hsa-miR-503-5p
- hsa-miR-545-3p
- hsa-miR-548c-3p
- hsa-miR-657
- hsa-miR-6733-3p
- hsa-miR-6739-3p
- hsa-miR-7156-5p
